Transcription factor: elt-1 (GATA-type domain-containing protein;Transcription factor elt-1)
Species: Caenorhabditis elegans
Database: TransmiR v3, literature

Activated microRNAs (3):
- cel-mir-241: PMID 25816370
- cel-mir-48: PMID 25816370
- cel-mir-84: PMID 25816370
